Organism: Homo sapiens
Source: Rat Genome Database disease ontology annotations
Evidence codes: IAGP association of genotype and phenotype

Genes annotated directly (1):
- RSRC1 (arginine and serine rich coiled-coil 1): IAGP from ClinVar; IAGP from OMIM; IAGP from ClinVar PMID:25741868; 1 more

Disease: autosomal recessive intellectual developmental disorder 70
An autosomal recessive intellectual developmental disorder that is characterized primarily by impaired intellectual developmen and that has material basis in homozygous mutation in the RSRC1 gene on chromosome 3q25.
Identifier: DOID:0081231
Synonyms: Mental Retardation, Autosomal Recessive 70; MRT70; RSRC1-related disorder
Parent terms: is a autosomal recessive intellectual developmental disorder
